Organism: Rattus norvegicus
Source: Gene Ontology annotations
Aspect: molecular function
Evidence codes: IBA biological aspect of ancestor; IEA electronic annotation; ISO sequence orthology; ISS sequence or structural similarity

Genes annotated directly (1):
- Atat1: enables, IEA; ISS; IBA; ISO

GO term: tubulin N-acetyltransferase activity
Catalysis of the reaction: acetyl-CoA + (alpha-tubulin) L-lysine = CoA + (alpha-tubulin) N6-acetyl-L-lysine. In most organisms it acetylates L-lysine at position 40 of alpha- tubulin.
Identifier: GO:0019799
Parent terms: is a protein-lysine-acetyltransferase activity
